Organism: Mus musculus
Source: Alliance of Genome Resources disease annotations
Evidence codes: IEA electronic annotation

Associated genes (1):
- Zmynd15 (zinc finger, MYND-type containing 15): implicated via orthology, IEA based on ZMYND15 (Hsa)

Disease: spermatogenic failure 14
A spermatogenic failure that is characterized by male infertility due to azoospermia with sperm maturation arrest in the spermatid stage that has material basis in mutation in the ZMYND15 gene on chromosome 17p13.
Identifier: DOID:0070179
Synonyms: SPGF14
Parent terms: is a autosomal recessive disease; is a spermatogenic failure; is a azoospermia
